# ZNF735 (zinc finger protein 735)

Organism: Homo sapiens
Source: ChEA3 tissue library, circulatory
Content: genes co-expressed with the factor in samples of this tissue

Co-expressed genes (300):
RP11-63A23.2, PTP4A1P5, RP11-618I10.3, SULT6B1, RP11-790I12.6, MTCO2P33, RP11-589N15.1, LAIR2, RP11-164O23.5, RP11-704M14.2, H2BC2P, TRAJ4, GARIN4, TMPRSS11CP, NDUFB9P1, RP11-622A1.1, EFCAB14P1, SMIM11P1, TRAV5, AC004920.2, RP3-477M7.5, TMPOP1, MRPL40P1, CTD-2200P10.3, SETP7,
SUGT1P2, RP11-158I9.1, RPSAP73, RP11-791G16.5, FCGR1CP, ZAR1L, RP11-190C22.1, CYCSP1, OR10AA1P, GPR55, GOLGA8F, RPL37P10, GS1-115M3.4, CTD-2057J6.2, AC074338.4, CTD-2647E9.1, RP11-178C3.1, RP11-834C11.12, TPSD1, SSX5, RPL17P11, RPL31P9, HIGD1AP14, MYBPC2, CYCSP44,
DPPA5P1, EIF4E2P2, RPS29P12, AGGF1P6, RP11-141C7.5, EMX1, FRMD8P1, C1DP4, RP6-22P16.1, GPATCH11P1, RP11-14K2.1, RPL39P28, FOXE1, HIGD1AP3, RP11-829H16.1, C1GALT1P1, TMPRSS11A, GPR19, CYCSP43, RP11-420K14.1, NRN1L, FADS2B, CTD-2006C1.13, KLF3P1, RP11-331H13.1,
HMGB3P18, NDUFS5P3, BARX1, CTD-2309H9.4, MRPS18CP4, KLF2P1, BAAT, RPL13AP, RP11-561N12.2, RP11-102M11.1, CPA3, OR4F13P, HMGN2P9, RPL21P24, C19orf38, TRBJ2-1, CCL8, TMEM114, RP11-366M4.17, CYCSP30, XTBD1P2, GFI1, CTD-2353N24.1, CLPS, RP11-156G14.6,
RPS19P1, HMGN2P34, FCF1P7, NEURL1, CRLF2, RP11-68I18.2, RPL37P2, TRAJ32, AC009362.2, OR2T11, RP11-402P6.6, RPS19P3, ITIH4, FOXH1, RPL37P1, SMIM35, RP11-1217F2.1, AC007325.1, RPL39P33, RP13-198D9.4, AC092651.1, CTC-470C15.1, RPL21P122, CNBD2, HIGD1AP12,
SDR42E2, RP11-446P9.1, RP13-444K19.1, AGGF1P9, CTD-2509G16.1, SKAP1, NDUFB4P12, SH3GL3, RPS15AP1, AL132640.1, GOLGA8G, RPL31P12, RP4-799P18.5, RP11-820K3.3, RPL31P7, RPS26P43, FAM238A, MTCO3P8, RPS15AP18, EIF3KP3, CYCSP28, CTC-398G3.1, FFAR1, ILDR1, HCG4P11,
RP11-268I9.4, EIF1P1, AC025750.5, CST5, DIRC3, CICP12, AOC1, RPL30P11, RP5-1174J21.1, NCF1B, SNRPEP5, LGALS7B, HMGB1P19, HMGN2P24, RP11-410C4.1, RP5-1118D24.2, CTD-2299I21.1, RP1-273G13.2, FAM133CP, H3P36, RP4-814D15.2, CEACAM4, RP11-1094M14.7, CYB5AP4, ASGR2,
POLR3GP1, RP11-366M4.15, RPL18AP15, UBE2V1P3, AF241726.2, RP11-174N3.4, TCHH, RNF43, AC007389.2, RP11-214O14.1, RP5-882O7.1, GZMA, C1DP2, TRAJ50, TERB1, AC006042.8, WNT10B, ZNF17, RP11-480N24.4, RPL35P6, ARL6IP1P2, RPL23AP16, SRRM1P3, RPL23AP38, RP11-78H18.2,
C1DP3, SLC39A5, SLC18A2, FAM178B, AL049794.1, ZNF569, RP11-973N13.5, MED28P4, CTD-3066C23.1, TTLL10, RP5-828K20.1, IFITM8P, ZNF679, RP11-457M11.6, LYSMD2, RP11-699A7.1, RP11-388B24.4, SYTL3, LAMTOR3P2, EIF4A1P12, AC068044.1, RP5-875O13.6, TEKT3, CYP21A2, AURKAP1,
AC108059.2, RPS20P1, RPL31P28, RPS27P20, FTH1P22, MS4A2, EIF1P6, AC007906.1, RP11-15P13.1, TRGV4, TMSB4XP2, PCDHB15, BNIP3P1, GPR42, A1CF, ATP5PDP2, RP11-158D2.1, RP11-3K24.2, RPS17P14, IL2, ATP5MKP1, RP5-1099D15.1, PAEP, RP11-10F11.4, BIK,
AL355480.4, AC007679.4, CHMP4BP1, CH17-385C13.2, CYCSP20, CLNK, NDUFB9P2, FAT2, BP-2168N6.3, FUT3, RP11-302F12.4, WNT10A, RPL34P18, AC098831.4, RP11-443I9.1, ZMYND15, RPS15AP17, PCDHB10, HMGN2P10, RP11-402J6.3, HMGN2P30, AC093142.2, MIA, RPS15AP9, RPL23AP19,
CIRSR, PNRC2P1, ZDHHC11B, LINC03040, MORF4L1P5, NIFKP1, RP11-76H14.2, MTND1P27, FASLG, TMSB10P1, KRT8P32, VSIG1, RPL31P35, ELOCP29, NEU4, ELOCP33, RP11-240E2.2, RP11-640N20.9, RASAL1, MIOX, DGKB, CFHR4, HMGN2P3, AC005229.5, KRT42P
